Rheumatoid nodulosis
Homo sapiens, Enrichr library Rare Diseases GeneRIF ARCHS4 Predictions

Set type: genes associated with a disease
Resource: https://www.ncbi.nlm.nih.gov/gene/about-generif

Genes (200):
ACOD1, ACP5, ADA2, ADGRE2, ADORA2A, ADPRH, AMPD3, ARAP1, ARHGAP31, BCL3, C1QA, C1QC, C3AR1, C5AR1, CAPG, CASP5, CCL2, CCL3, CCL3L3, CCR1, CCR5, CCRL2, CD14, CD163, CD274,
CD4, CD40, CD68, CD80, CD83, CD84, CD86, CEBPB, CH507-9B2.1, CMKLR1, COXFA4L3, CREG1, CSF1R, CTSB, CTSD, CTSH, CTSL, CTSZ, CXCL16, CXCL3, CYBA, CYBB, CYP27B1, CYTH4, DHX58,
DRAM1, DUSP5, EHD1, ELF4, EMILIN2, FCER1G, FCGRT, FERMT3, FLVCR2, FOLR2, FPR3, FTH1, FTL, FUCA1, GBP2, GM2A, GPR132, GPR137B, GPR84, GRAMD1A, GRN, HCK, HELZ2, ICAM1, IER3,
IFI30, IFNGR2, IL10, IL10RA, IL15RA, IL1B, IL1RN, IL27, IRAK2, IRF5, ITGAX, KCNK13, KCNN4, KMO, LACTB, LAMP1, LAP3, LAPTM5, LGALS9, LGMN, LHFPL2, LILRA3, LILRB1, LILRB2, LILRB3,
LILRB4, LILRB5, LITAF, LYN, MAN2B1, MAP2K3, MAPKAPK2, METRNL, MGAT1, MMP19, MMP9, MOB3C, MSC, MYO9B, NCF2, NEURL3, NFKB1, NFKB2, NFKBIE, NINJ1, NIPAL4, NOD2, NPC2, NPL, NR1H3,
OASL, OGFR, OSCAR, PARP12, PFKFB3, PIK3AP1, PIK3R5, PILRA, PIM3, PLA2G7, PLAUR, PLEKHO1, PLEKHO2, PML, PPP1R18, PRKCD, PSAP, PTGS2, PTPN1, RAB7B, RAPGEF1, RELB, RHOG, RNASE1, RNF19B,
SBNO2, SERPINB2, SIGLEC1, SIGLEC9, SIRPA, SLAMF1, SLAMF7, SLAMF8, SLC15A3, SLC2A6, SLC43A2, SLC43A3, SLC49A3, SOCS1, SOCS3, SOD2, SPHK1, SPI1, SQOR, SRC, STAB1, STAT5A, STX11, TAP1, TCIRG1,
TFEC, THEMIS2, TICAM1, TLR2, TMEM51, TNF, TNFAIP2, TNFAIP8, TNFRSF14, TNFRSF1B, TNFSF9, TNIP1, TNIP3, TOM1, TRAF1, TREM2, TRIM25, TYMP, TYROBP, UNC93B1, USP12, VASP, VAV1, VSIG4, ZC3H12A
